Abnormal Calcium Ion Homeostasis MP:0004231
Mus musculus, Enrichr library MGI Mammalian Phenotype Level 4 2024

Set type: genes associated with a phenotype
Resource: http://www.informatics.jax.org/

Genes (45):
Adcy6, Aldh1b1, Ank1, Atp2a2, Atp2b2, Cacna1c, Cacna1d, Cacna1s, Cacnb3, Calr, Catsper1, Cisd2, Cpeb3, Cryba1, Dmpk, Dnm2, Enpp1, Gdap1, Jph4, Kcnh6, Limch1, Lrp5, Mrln, Mtmr14, Nfkb1,
Orai1, Pkn1, Plcb3, Plce1, Plcl2, Ptger4, Pthlh, Ptk2b, Rapgef4, Ryr1, Slc24a2, Slc26a4, Slc39a2, Stac3, Stim1, Tmco1, Tmtc4, Trpm4, Trpv5, Tusc2
